# response to starvation

Organism: Nakaseomyces glabratus CBS 138
Source: Gene Ontology annotations
Aspect: biological process
Evidence codes: IEA electronic annotation

Any process that results in a change in state or activity of a cell or an organism (in terms of movement, secretion, enzyme production, gene expression, etc.) as a result of a starvation stimulus, deprivation of nourishment.

Genes annotated directly (2):
- BCY1 (cAMP-dependent protein kinase regulatory subunit BCY1): acts upstream of or within, IEA
- PDE2 (3',5'-cyclic-nucleotide phosphodiesterase PDE2): acts upstream of or within, IEA

Further genes annotated to more specific terms (9):
AFT1, AFT2, ATG1, CAGL0I04048g, CAGL0K06699g, FRE6, GCN2, GCN4, RIM15

Identifier: GO:0042594
Parent terms: is a response to stress; is a response to nutrient levels
Child terms with annotated genes: cellular response to starvation (10); response to amino acid starvation (2)
